microRNA set: P05730 Endogenous cannabinoid signaling
Species: Homo sapiens
Database: miEAA, miRWalk Pathways mature

microRNAs (31):
hsa-miR-423-5p hsa-miR-124-3p hsa-miR-98-5p hsa-miR-30c-5p hsa-miR-335-5p hsa-miR-101-3p hsa-miR-21-5p hsa-miR-186-5p hsa-miR-29c-3p hsa-miR-331-3p hsa-miR-27b-3p hsa-miR-30a-5p hsa-miR-155-5p hsa-miR-17-5p hsa-miR-589-3p hsa-miR-100-5p hsa-miR-92b-3p hsa-miR-103a-3p hsa-miR-93-5p hsa-let-7e-5p hsa-miR-197-3p hsa-miR-744-5p hsa-miR-1-3p hsa-miR-26b-5p hsa-miR-16-5p
hsa-miR-106a-5p hsa-miR-324-5p hsa-let-7b-5p hsa-miR-23a-3p hsa-miR-181a-5p hsa-miR-484
